Relations of Homo sapiens IPPK in curated interaction databases, through Pathway Commons

IPPK interacts with ACAD9 (IntAct/BioGRID) [PMID 28514442]; ACP2 (IntAct/BioGRID) [PMID 28514442]; ADCY6 (IntAct/BioGRID) [PMID 28514442, 33961781]; ADGRE5 (IntAct/BioGRID) [PMID 28514442, 33961781]; ADGRL3 (IntAct/BioGRID) [PMID 28514442, 33961781]; ARL10 (IntAct/BioGRID) [PMID 28514442, 33961781]; ARL6IP1 (IntAct/BioGRID) [PMID 28514442, 33961781]; ARV1 (IntAct/BioGRID) [PMID 28514442, 33961781]; ATP2B3 (IntAct/BioGRID) [PMID 28514442, 33961781]; ATP2B4 (IntAct/BioGRID) [PMID 28514442, 33961781]; ATP9A (IntAct/BioGRID) [PMID 28514442, 33961781]; CD47 (IntAct/BioGRID) [PMID 28514442]; CD6 (BioGRID) [PMID 33961781]; CDK12 (BioGRID) [PMID 22939629]; CERS2 (IntAct/BioGRID) [PMID 28514442]; CERS4 (IntAct/BioGRID) [PMID 28514442, 33961781]; CERS5 (IntAct/BioGRID) [PMID 28514442, 33961781]; CERS6 (IntAct/BioGRID) [PMID 28514442, 33961781]; CKAP4 (IntAct/BioGRID) [PMID 28514442, 33961781]; CLEC4A (BioGRID) [PMID 33961781]; COLEC12 (IntAct/BioGRID) [PMID 28514442, 33961781]; CPLX4 (IntAct/BioGRID) [PMID 28514442, 33961781]; CSGALNACT2 (IntAct/BioGRID) [PMID 28514442, 33961781]; CXCR4 (IntAct/BioGRID) [PMID 28514442]; DAGLB (IntAct/BioGRID) [PMID 28514442].
IPPK interacts with ECSIT (IntAct/BioGRID) [PMID 28514442, 33961781]; ENPP4 (IntAct/BioGRID) [PMID 28514442, 33961781]; EXTL2 (IntAct/BioGRID) [PMID 28514442]; EXTL3 (IntAct/BioGRID) [PMID 28514442, 33961781]; FAM20B (IntAct/BioGRID) [PMID 28514442, 33961781]; FAM241A (IntAct/BioGRID) [PMID 28514442]; FAM241B (IntAct/BioGRID) [PMID 28514442, 33961781]; FITM2 (IntAct/BioGRID) [PMID 28514442, 33961781]; FZD8 (IntAct/BioGRID) [PMID 28514442, 33961781]; GOLGA5 (IntAct/BioGRID) [PMID 28514442, 33961781]; GOLGB1 (IntAct/BioGRID) [PMID 28514442]; GP1BB (IntAct/BioGRID) [PMID 28514442, 33961781]; GPR108 (IntAct/BioGRID) [PMID 28514442, 33961781]; GPR137 (IntAct/BioGRID) [PMID 28514442, 33961781]; GPR50 (IntAct/BioGRID) [PMID 28514442, 33961781]; GPR89A (IntAct/BioGRID) [PMID 28514442, 33961781]; GPR89B (BioGRID) [PMID 28514442, 33961781]; GPRC5B (IntAct/BioGRID) [PMID 28514442, 33961781]; GPRC5C (IntAct/BioGRID) [PMID 28514442, 33961781]; HACD2 (IntAct/BioGRID) [PMID 28514442, 33961781]; HNF4A (BIND) [PMID 14988562]; IGSF8 (BioGRID) [PMID 33961781]; ITPR2 (IntAct/BioGRID) [PMID 28514442, 33961781]; KDSR (IntAct/BioGRID) [PMID 28514442]; KLRG2 (BioGRID) [PMID 33961781].
IPPK interacts with KTN1 (IntAct/BioGRID) [PMID 28514442]; LATS1 (BioGRID) [PMID 35941108]; LCLAT1 (IntAct/BioGRID) [PMID 28514442]; LEMD3 (IntAct/BioGRID) [PMID 28514442, 33961781]; LGALS3 (IntAct/BioGRID) [PMID 28514442, 33961781]; LMBR1 (IntAct/BioGRID) [PMID 28514442, 33961781]; LNPK (IntAct/BioGRID) [PMID 28514442]; LPAR1 (IntAct/BioGRID) [PMID 28514442, 33961781]; LPCAT3 (IntAct/BioGRID) [PMID 28514442]; LRRC8A (IntAct/BioGRID) [PMID 28514442]; MBOAT7 (IntAct/BioGRID) [PMID 28514442, 33961781]; MFSD8 (IntAct/BioGRID) [PMID 28514442, 33961781]; MPZL1 (IntAct/BioGRID) [PMID 28514442, 33961781]; MRS2 (IntAct/BioGRID) [PMID 28514442, 33961781]; MT-ND2 (IntAct/BioGRID) [PMID 28514442]; NDC1 (IntAct/BioGRID) [PMID 28514442, 33961781]; NDUFAF1 (IntAct/BioGRID) [PMID 28514442, 33961781]; NDUFB3 (BioGRID) [PMID 33961781]; NDUFB5 (BioGRID) [PMID 33961781]; OCIAD1 (IntAct/BioGRID) [PMID 28514442, 33961781]; PCDH19 (IntAct/BioGRID) [PMID 28514442, 33961781]; PIGW (IntAct/BioGRID) [PMID 28514442, 33961781]; REEP6 (IntAct/BioGRID) [PMID 28514442]; RETREG3 (IntAct/BioGRID) [PMID 28514442, 33961781]; RMND1 (IntAct/BioGRID) [PMID 28514442, 33961781].
IPPK interacts with RNF123 (BioGRID) [PMID 29676528]; RTN2 (IntAct/BioGRID) [PMID 28514442, 33961781]; SACM1L (BioGRID) [PMID 33961781]; SC5D (IntAct/BioGRID) [PMID 28514442, 33961781]; SCAP (IntAct/BioGRID) [PMID 28514442, 33961781]; SELENOT (IntAct/BioGRID) [PMID 28514442, 33961781]; SERINC1 (IntAct/BioGRID) [PMID 28514442, 33961781]; SLC30A5 (IntAct/BioGRID) [PMID 28514442, 33961781]; SLC7A3 (IntAct/BioGRID) [PMID 28514442, 33961781]; SLC9A1 (IntAct/BioGRID) [PMID 28514442, 33961781]; SMAD5 (IntAct/BioGRID) [PMID 28514442, 33961781]; SNX13 (IntAct/BioGRID) [PMID 28514442, 33961781]; SNX14 (IntAct/BioGRID) [PMID 28514442, 33961781]; STX4 (IntAct/BioGRID) [PMID 28514442, 33961781]; STX8 (IntAct/BioGRID) [PMID 28514442, 33961781]; STXBP3 (IntAct/BioGRID) [PMID 28514442, 33961781]; TESC (IntAct/BioGRID) [PMID 28514442, 33961781]; TMEM11 (IntAct/BioGRID) [PMID 28514442, 33961781]; TMEM161B (IntAct/BioGRID) [PMID 28514442, 33961781]; TMEM164 (BioGRID) [PMID 33961781]; TMEM186 (IntAct/BioGRID) [PMID 28514442, 33961781]; TMEM223 (IntAct/BioGRID) [PMID 28514442, 33961781]; TMEM63B (IntAct/BioGRID) [PMID 28514442, 33961781]; TMEM87A (IntAct/BioGRID) [PMID 28514442, 33961781]; TMEM87B (IntAct/BioGRID) [PMID 28514442, 33961781].
IPPK interacts with TSPAN15 (IntAct/BioGRID) [PMID 28514442, 33961781]; TTYH3 (IntAct/BioGRID) [PMID 28514442]; TYRO3 (IntAct/BioGRID) [PMID 28514442, 33961781]; VAMP3 (IntAct/BioGRID) [PMID 28514442]; VEZT (IntAct/BioGRID) [PMID 28514442]; YIPF4 (IntAct/BioGRID) [PMID 28514442]; ZDHHC13 (IntAct/BioGRID) [PMID 28514442, 33961781]; ZDHHC17 (IntAct/BioGRID) [PMID 28514442, 33961781]; ZDHHC18 (IntAct/BioGRID) [PMID 28514442, 33961781]; ZDHHC9 (IntAct/BioGRID) [PMID 28514442, 33961781].